Organism: Mus musculus
Source: miEAA, NPInter mature

microRNAs (36):
mmu-miR-302a-3p, mmu-miR-295-3p, mmu-miR-294-3p, mmu-miR-466e-3p, mmu-miR-598-3p, mmu-miR-1958, mmu-miR-544-3p, mmu-miR-27b-3p, mmu-miR-466c-3p, mmu-miR-669f-3p, mmu-miR-467b-3p, mmu-miR-302b-3p, mmu-miR-369-3p, mmu-miR-582-3p, mmu-miR-693-3p, mmu-miR-568, mmu-miR-376b-3p, mmu-miR-466a-3p, mmu-miR-374b-3p, mmu-miR-467g, mmu-miR-384-3p, mmu-miR-873a-5p, mmu-miR-302d-3p, mmu-miR-466b-3p, mmu-miR-101b-3p,
mmu-miR-291a-3p, mmu-miR-19a-3p, mmu-miR-673-3p, mmu-miR-191-3p, mmu-miR-682, mmu-miR-128-3p, mmu-miR-101a-3p, mmu-miR-466l-3p, mmu-miR-1198-5p, mmu-miR-335-3p, mmu-miR-27a-3p

microRNA set: Tnrc18
